Organism: Rattus norvegicus
Source: Gene Ontology annotations
Aspect: biological process
Evidence codes: IBA biological aspect of ancestor; IEA electronic annotation; IEP expression pattern; ISO sequence orthology; ISS sequence or structural similarity

Genes annotated directly (9):
- Ahi1 (Abelson helper integration site 1): involved in, IEP PMID:19819228
- En1 (engrailed homeobox 1): involved in, IEA; ISO
- En2 (engrailed homeobox 2): involved in, IEA; ISO
- Phf10 (PHD finger protein 10): involved in, IEP PMID:24056535
- Rnf112 (ring finger protein 112): involved in, ISS; ISO
- Rpl10 (ribosomal protein L10): involved in, ISS; ISO
- Slc6a8 (solute carrier family 6 member 8): involved in, IEP PMID:15918910
- Tbc1d23 (TBC1 domain family, member 23): involved in, IBA; IEA; ISO
- Wnt1 (Wnt family member 1): involved in, IEA; ISO

Genes annotated directly: acts upstream of or within, ISO (15):
Cdk20, Tubb2b, Mks1, Mir34c, Ttbk2, Pcnt, Mir449a, Tra2b, Megf8, Mir449c, Med12, Cc2d2a, Mir34b, Ift140, Tmem94

Genes annotated directly: involved in, ISO (7):
- Prickle2 (prickle planar cell polarity protein 2)
- Ppil1 (peptidylprolyl isomerase like 1)
- Bloc1s2 (biogenesis of lysosomal organelles complex-1, subunit 2)
- Prickle1 (prickle planar cell polarity protein 1)
- Cntnap2 (contactin associated protein 2)
- Ctnnb1 (catenin beta 1)
- Cdc40 (cell division cycle 40)

Shown not to apply (1):
- Mfsd2a (MFSD2 lysolipid transporter A, lysophospholipid): involved in, ISO

GO term: embryonic brain development
The process occurring during the embryonic phase whose specific outcome is the progression of the brain over time, from its formation to the mature structure.
Identifier: GO:1990403
Parent terms: is a embryonic organ development
